Alx1 (ALX homeobox 1)
Mus musculus, RegNetwork

Targets (373):
Mir145b, Mir1892, Mir1899, Mir1904, Mir1906-1, Mir1931, Mir1936, Mir1938, Mir1950, Mir1958, Mir195b, Mir1960, Mir1963, Mir1967, Mir1969, Mir2136, Mir21c, Mir28b, Mir28c, Mir327, Mir3473b, Mir3475, Mir378b, Mir3964, Mir3966,
Mir3968, Mir3970, Mir451b, Mir466q, Mir467h, Mir5098, Mir5101, Mir5106, Mir5108, Mir5113, Mir5114, Mir5116, Mir5118, Mir5123, Mir5126, Mir5127, Mir568, Mir6237, Mir6238, Mir6342, Mir6343, Mir6352, Mir6356, Mir6366, Mir6367,
Mir6370, Mir6377, Mir6379, Mir6384, Mir6387, Mir6390, Mir6391, Mir6394, Mir6399, Mir6400, Mir6404, Mir6405, Mir6406, Mir6415, Mir6419, Mir669g, Mir669j, Mir669n, Mir682, Mir690, Mir691, Mir703, Mir710, Mir721, Mir804,
mmu-miR-103-2-5p, mmu-miR-103-3p, mmu-miR-106a-3p, mmu-miR-106a-5p, mmu-miR-107-3p, mmu-miR-107-5p, mmu-miR-10a-3p, mmu-miR-10a-5p, mmu-miR-10b-3p, mmu-miR-10b-5p, mmu-miR-1186b, mmu-miR-1197-3p, mmu-miR-1197-5p, mmu-miR-1199-3p, mmu-miR-1199-5p, mmu-miR-122-3p, mmu-miR-122-5p, mmu-miR-124-3p, mmu-miR-124-5p, mmu-miR-125b-2-3p, mmu-miR-125b-5p, mmu-miR-128-1-5p, mmu-miR-128-2-5p, mmu-miR-128-3p, mmu-miR-1306-3p,
mmu-miR-1306-5p, mmu-miR-135a-2-3p, mmu-miR-135a-5p, mmu-miR-137-3p, mmu-miR-137-5p, mmu-miR-146a-3p, mmu-miR-146a-5p, mmu-miR-148a-3p, mmu-miR-148a-5p, mmu-miR-150-3p, mmu-miR-150-5p, mmu-miR-155-3p, mmu-miR-155-5p, mmu-miR-15b-3p, mmu-miR-15b-5p, mmu-miR-16-2-3p, mmu-miR-16-5p, mmu-miR-17-3p, mmu-miR-17-5p, mmu-miR-181a-2-3p, mmu-miR-181a-5p, mmu-miR-183-3p, mmu-miR-183-5p, mmu-miR-1839-3p, mmu-miR-1839-5p,
mmu-miR-1843a-3p, mmu-miR-1843a-5p, mmu-miR-185-3p, mmu-miR-185-5p, mmu-miR-18a-3p, mmu-miR-18a-5p, mmu-miR-18b-3p, mmu-miR-18b-5p, mmu-miR-193a-3p, mmu-miR-193a-5p, mmu-miR-193b-3p, mmu-miR-193b-5p, mmu-miR-1948-3p, mmu-miR-1948-5p, mmu-miR-1964-3p, mmu-miR-1964-5p, mmu-miR-1966-3p, mmu-miR-1966-5p, mmu-miR-1982-5p, mmu-miR-1982.1-3p, mmu-miR-1982.2-3p, mmu-miR-19a-3p, mmu-miR-19a-5p, mmu-miR-19b-1-5p, mmu-miR-19b-2-5p,
mmu-miR-19b-3p, mmu-miR-202-3p, mmu-miR-202-5p, mmu-miR-20a-3p, mmu-miR-20a-5p, mmu-miR-20b-3p, mmu-miR-20b-5p, mmu-miR-211-3p, mmu-miR-211-5p, mmu-miR-216a-3p, mmu-miR-216a-5p, mmu-miR-218-1-3p, mmu-miR-218-5p, mmu-miR-219-1-3p, mmu-miR-219-2-3p, mmu-miR-219-5p, mmu-miR-21a-3p, mmu-miR-21a-5p, mmu-miR-224-3p, mmu-miR-224-5p, mmu-miR-28a-3p, mmu-miR-28a-5p, mmu-miR-297b-3p, mmu-miR-297b-5p, mmu-miR-297c-3p,
mmu-miR-297c-5p, mmu-miR-299a-3p, mmu-miR-299a-5p, mmu-miR-3058-3p, mmu-miR-3058-5p, mmu-miR-3060-3p, mmu-miR-3060-5p, mmu-miR-3061-3p, mmu-miR-3061-5p, mmu-miR-3062-3p, mmu-miR-3062-5p, mmu-miR-3070a-3p, mmu-miR-3070a-5p, mmu-miR-3070b-3p, mmu-miR-3070b-5p, mmu-miR-3076-3p, mmu-miR-3076-5p, mmu-miR-3077-3p, mmu-miR-3077-5p, mmu-miR-3078-3p, mmu-miR-3078-5p, mmu-miR-3080-3p, mmu-miR-3080-5p, mmu-miR-3084-3p, mmu-miR-3084-5p,
mmu-miR-3086-3p, mmu-miR-3086-5p, mmu-miR-3088-3p, mmu-miR-3088-5p, mmu-miR-3094-3p, mmu-miR-3094-5p, mmu-miR-3097-3p, mmu-miR-3097-5p, mmu-miR-3098-3p, mmu-miR-3098-5p, mmu-miR-3099-3p, mmu-miR-3099-5p, mmu-miR-30a-3p, mmu-miR-30a-5p, mmu-miR-30d-3p, mmu-miR-30d-5p, mmu-miR-30e-3p, mmu-miR-30e-5p, mmu-miR-3103-3p, mmu-miR-3103-5p, mmu-miR-3104-3p, mmu-miR-3104-5p, mmu-miR-3107-3p, mmu-miR-3107-5p, mmu-miR-32-3p,
mmu-miR-32-5p, mmu-miR-323-3p, mmu-miR-323-5p, mmu-miR-324-3p, mmu-miR-324-5p, mmu-miR-325-3p, mmu-miR-325-5p, mmu-miR-329-3p, mmu-miR-329-5p, mmu-miR-335-3p, mmu-miR-335-5p, mmu-miR-337-3p, mmu-miR-337-5p, mmu-miR-338-3p, mmu-miR-338-5p, mmu-miR-342-3p, mmu-miR-342-5p, mmu-miR-344d-1-5p, mmu-miR-344d-3p, mmu-miR-345-3p, mmu-miR-345-5p, mmu-miR-346-3p, mmu-miR-346-5p, mmu-miR-34b-3p, mmu-miR-34b-5p,
mmu-miR-34c-3p, mmu-miR-34c-5p, mmu-miR-362-3p, mmu-miR-362-5p, mmu-miR-363-3p, mmu-miR-363-5p, mmu-miR-365-1-5p, mmu-miR-365-3p, mmu-miR-379-3p, mmu-miR-379-5p, mmu-miR-380-3p, mmu-miR-380-5p, mmu-miR-381-3p, mmu-miR-381-5p, mmu-miR-383-3p, mmu-miR-383-5p, mmu-miR-411-3p, mmu-miR-411-5p, mmu-miR-423-3p, mmu-miR-423-5p, mmu-miR-431-3p, mmu-miR-431-5p, mmu-miR-452-3p, mmu-miR-452-5p, mmu-miR-463-3p,
mmu-miR-463-5p, mmu-miR-465b-3p, mmu-miR-465b-5p, mmu-miR-465c-3p, mmu-miR-465c-5p, mmu-miR-466a-3p, mmu-miR-466a-5p, mmu-miR-466b-3p, mmu-miR-466b-5p, mmu-miR-466d-3p, mmu-miR-466d-5p, mmu-miR-466e-3p, mmu-miR-466e-5p, mmu-miR-466f, mmu-miR-466m-3p, mmu-miR-466m-5p, mmu-miR-467a-3p, mmu-miR-467a-5p, mmu-miR-467d-3p, mmu-miR-467d-5p, mmu-miR-468-3p, mmu-miR-468-5p, mmu-miR-470-3p, mmu-miR-470-5p, mmu-miR-487b-3p,
mmu-miR-487b-5p, mmu-miR-491-3p, mmu-miR-491-5p, mmu-miR-501-3p, mmu-miR-501-5p, mmu-miR-5097, mmu-miR-511-3p, mmu-miR-511-5p, mmu-miR-5115, mmu-miR-5129-3p, mmu-miR-5129-5p, mmu-miR-539-3p, mmu-miR-539-5p, mmu-miR-540-3p, mmu-miR-540-5p, mmu-miR-544-3p, mmu-miR-544-5p, mmu-miR-551b-3p, mmu-miR-551b-5p, mmu-miR-5615-3p, mmu-miR-5615-5p, mmu-miR-5625-3p, mmu-miR-5625-5p, mmu-miR-592-3p, mmu-miR-592-5p,
mmu-miR-6243, mmu-miR-6416-3p, mmu-miR-6416-5p, mmu-miR-652-3p, mmu-miR-652-5p, mmu-miR-665-3p, mmu-miR-665-5p, mmu-miR-669a-3-3p, mmu-miR-669a-3p, mmu-miR-669a-5p, mmu-miR-669c-3p, mmu-miR-669c-5p, mmu-miR-669k-3p, mmu-miR-669k-5p, mmu-miR-669m-3p, mmu-miR-669m-5p, mmu-miR-670-3p, mmu-miR-670-5p, mmu-miR-675-3p, mmu-miR-675-5p, mmu-miR-680, mmu-miR-698-3p, mmu-miR-698-5p, mmu-miR-741-3p, mmu-miR-741-5p,
mmu-miR-758-3p, mmu-miR-758-5p, mmu-miR-7a-1-3p, mmu-miR-7a-5p, mmu-miR-871-3p, mmu-miR-871-5p, mmu-miR-872-3p, mmu-miR-872-5p, mmu-miR-873a-3p, mmu-miR-873a-5p, mmu-miR-878-3p, mmu-miR-878-5p, mmu-miR-879-3p, mmu-miR-879-5p, mmu-miR-880-3p, mmu-miR-880-5p, mmu-miR-881-3p, mmu-miR-881-5p, mmu-miR-92a-1-5p, mmu-miR-92a-2-5p, mmu-miR-92a-3p, mmu-miR-96-3p, mmu-miR-96-5p
